Organism: Homo sapiens
Source: Harmonizome dataset CTD Gene-Chemical Interactions
Set type: chemical
Association: gene-chemical associations by manual literature curation
Measurement: association by literature curation

Genes (9):
BDNF BMP2 IL1B NR1I2 RAC1 SELE SREBF1 SREBF2 TNF

Gene list: mevastatin
A carboxylic ester that is pravastatin that is lacking the allylic hydroxy group and in which the lactone moiety has been hydrolysed to the corresponding delta-hydroxy-carboxylic acid. A hydroxymethylglutaryl-CoA reductase inhibitor (statin) isolated from Penicillium citrinum and from Penicillium brevicompactum, its clinical use as a lipid-regulating drug ceased following reports of toxicity in animals. (Chemical Entities of Biological Interest Ontology, CHEBI_34848)
Link: http://ctdbase.org/detail.go?type=chem&acc=C012258
